# nucleic acid phosphodiester bond hydrolysis (GO:0090305)

Organism: Caenorhabditis elegans
Source: WormEnrichr library Coexpression Predicted GO Biological Process 2018
Set type: genes predicted for the term from their co-expression with genes already linked to it

Genes (135):
- aap-1 (SH2 domain-containing protein)
- apc-1 (Anaphase-promoting complex subunit 1)
- ari-1.4 (Ariadne domain-containing protein;RBR-type E3 ubiquitin transferase)
- aspm-1 (Calponin-homology (CH) domain-containing protein)
- athp-2 (Bromodomain adjacent to zinc finger domain protein 1A)
- atl-1 (Serine/threonine-protein kinase ATR;non-specific serine/threonine protein kinase)
- atx-3 (Ataxin-3 homolog)
- bmk-1 (Kinesin-like protein)
- C17G10.1 (uS12 prolyl 3-hydroxylase)
- cas-2 (C-CAP/cofactor C-like domain-containing protein)
- catp-6 (Cation-transporting ATPase 13A3;Cation-transporting P-type ATPase N-terminal domain-containing protein;putative cation-transporting ATPase catp-6)
- cdk-11.1 (Cyclin-dependent kinase 11.1)
- cec-10 (Chromo domain-containing protein)
- cep-1 (Transcription factor cep-1)
- chl-1 (ATP-dependent DNA helicase chl-1)
- cku-70 (Ku domain-containing protein)
- clk-2 (Telomere length regulation protein clk-2)
- coh-3 (Rad21/Rec8-like protein C-terminal eukaryotic domain-containing protein)
- coh-4 (Rad21/Rec8-like protein C-terminal eukaryotic domain-containing protein)
- com-1 (DNA endonuclease activator Ctp1 C-terminal domain-containing protein)
- czw-1 (Centromere/kinetochore protein zw10 homolog)
- ddb-1 (DNA damage-binding protein 1)
- dna-2 (DNA replication ATP-dependent helicase/nuclease DNA2)
- dog-1 (Helicase ATP-binding domain-containing protein)
- drh-3 (Helicase ATP-binding domain-containing protein)
- drp-1 (Dynamin-1-like protein drp-1)
- ego-1 (RNA-directed RNA polymerase)
- eri-1 (3'-5' exonuclease eri-1)
- exo-1 (Exonuclease 1)
- F25G6.9 (Signal recognition particle 14 kDa protein)
- F26F2.7 (Protein TAPT1 homolog)
- F52B5.2 (Protein kinase domain-containing protein)
- F52C6.3 (Ubiquitin-like domain-containing protein)
- F56D2.2 (RBR-type E3 ubiquitin transferase)
- fem-3 (Sex-determination protein fem-3)
- gld-3 (Defective in germ line development protein 3)
- glp-1 (glp-1/Notch intracellular domain)
- gly-14 (Alpha-1,3-mannosyl-glycoprotein 2-beta-N-acetylglucosaminyltransferase)
- gon-4 (GON-4-like protein)
- gro-1 (C2H2-type domain-containing protein)
- hcp-4 (HoloCentric chromosome binding Protein)
- him-1 (Structural maintenance of chromosomes protein 1)
- him-17 (High Incidence of Males (increased X chromosome loss))
- him-3 (HORMA domain-containing protein)
- him-6 (RecQ-like DNA helicase blm-1)
- hira-1 (Protein HIRA;Protein HIRA-like C-terminal domain-containing protein)
- hop-1 (Presenilin hop-1)
- hpr-17 (uncharacterized protein)
- hsr-9 (Protein hsr-9)
- htp-3 (HORMA domain-containing protein)
- icp-1 (Inner centromere protein ARK-binding domain-containing protein)
- ima-1 (Importin subunit alpha-1)
- ima-2 (Importin subunit alpha-2)
- immt-2 (MICOS complex subunit MIC60-2)
- ints-2 (INTegrator complex Subunit homolog)
- inx-22 (Innexin)
- ipla-3 (Phospholipase A(2);phospholipase A2)
- isw-1 (Chromatin-remodeling complex ATPase chain isw-1)
- K12D12.5 (RNase H domain-containing protein)
- klp-19 (Kinesin-like protein klp-19)
- lex-1 (Tat-binding homolog 7)
- mcm-10 (Protein MCM10 homolog)
- mes-1 (Protein mes-1)
- met-2 (Histone-lysine N-methyltransferase met-2)
- mre-11 (Double-strand break repair protein mre-11)
- msh-2 (DNA mismatch repair proteins mutS family domain-containing protein)
- msh-5 (MutS protein homolog 5)
- msh-6 (DNA mismatch repair protein)
- mtr-4 (mRNA transport homolog 4)
- mut-14 (RNA helicase)
- mut-7 (Exonuclease mut-7)
- nfi-1 (Nuclear factor I family protein)
- nfx-1 (Transcriptional repressor NF-X1 homolog)
- nmy-2 (Myosin-11)
- nop-1 (Pseudocleavage protein nop-1)
- nos-1 (Nanos-type domain-containing protein)
- npp-10 (Nuclear pore complex protein Nup98)
- npp-14 (Nuclear pore complex protein 14)
- npp-15 (Nuclear pore complex protein 15)
- npp-21 (TPR_MLP1_2 domain-containing protein)
- npp-6 (NUP160 middle TPR domain-containing protein)
- nrde-1 (Dynein regulatory complex subunit 7;SWIM-type domain-containing protein)
- ntl-2.2 (NOT2/NOT3/NOT5 C-terminal domain-containing protein)
- ocrl-1 (Rho-GAP domain-containing protein)
- orc-1 (Origin recognition complex subunit 1)
- parg-1 (Poly(ADP-ribose) glycohydrolase 1;poly(ADP-ribose) glycohydrolase)
- pash-1 (DRBM domain-containing protein)
- pgap-1 (GPI inositol-deacylase)
- plk-1 (Serine/threonine-protein kinase plk-1)
- pold-1 (DNA polymerase delta catalytic subunit)
- pole-1 (DNA polymerase epsilon catalytic subunit)
- polh-1 (DNA polymerase eta)
- polq-1 (DNA polymerase theta)
- puf-8 (PUM-HD domain-containing protein)
- R05D3.12 (DNA topoisomerase 2;Putative DNA topoisomerase 2, mitochondrial)
- rad-50 (DNA repair protein rad-50;Zinc-hook domain-containing protein)
- rad-51 (DNA repair protein RAD51 homolog)
- rcor-1 (REST corepressor rcor-1)
- rga-3 (Rho-GAP domain-containing protein)
- rod-1 (Kinetochore-associated protein rod-1)
- rrf-3 (RNA-directed RNA polymerase)
- rtel-1 (Regulator of telomere elongation helicase 1 homolog)
- scc-1 (Sister chromatid cohesion protein 1)
- sep-1 (Separin homolog sep-1)
- sin-3 (Paired amphipathic helix protein sin-3)
- slx-1 (Structure-specific endonuclease subunit SLX1 homolog)
- smc-4 (Structural maintenance of chromosomes protein 4)
- smg-8 (Nonsense-mediated mRNA decay factor SMG8)
- smgl-2 (ATP-dependent RNA helicase DHX34)
- snpc-1.2 (SNAPc (Small Nuclear RNA Activating Complex) homolog)
- spd-5 (Spindle-defective protein 5)
- such-1 (Suppressor of spindle checkpoint defect 1)
- sun-1 (Sun domain-containing protein 1)
- swah-1 (ANK_REP_REGION domain-containing protein)
- T16G12.6 (Exportin-T)
- tbc-2 (PH domain-containing protein)
- tbcd-1 (Tubulin-specific chaperone D)
- tbck-1 (TBC domain-containing protein kinase-like protein)
- tdpt-1 (5'-tyrosyl-DNA phosphodiesterase)
- tim-1 (Protein timeless homolog)
- top-3A (DNA topoisomerase 3)
- tpp-2 (Tripeptidyl-peptidase 2)
- ufd-3 (PUL domain-containing protein;Ubiquitin fusion degradation protein 3 homolog)
- ulp-1 (Sentrin-specific protease)
- usip-1 (U6 snRNA-specific terminal uridylyltransferase)
- usp-46 (Ubiquitin carboxyl-terminal hydrolase 46)
- usp28 (USP domain-containing protein;putative ubiquitin carboxyl-terminal hydrolase K02C4.3)
- wee-1.3 (Membrane-associated tyrosine- and threonine-specific cdc2-inhibitory kinase wee-1.3)
- wrn-1 (ATP-dependent helicase wrn-1)
- xpf-1 (DNA repair endonuclease XPF)
- zif-1 (Zinc finger-interacting factor 1)
- ZK973.1 (S1 motif domain-containing protein)
- ztf-8 (C2H2-type domain-containing protein)
- zwl-1 (Protein zwilch homolog)
- zyg-9 (Zygote defective protein 9)
